Organism: Homo sapiens
Source: miEAA, GO Annotations indirect mature

microRNAs (89):
- hsa-miR-599
- hsa-miR-4435
- hsa-miR-6849-3p
- hsa-miR-3140-3p
- hsa-miR-1295b-5p
- hsa-miR-7-5p
- hsa-miR-4327
- hsa-miR-1224-3p
- hsa-miR-4671-5p
- hsa-miR-6821-3p
- hsa-miR-373-5p
- hsa-miR-16-5p
- hsa-miR-4656
- hsa-miR-500a-3p
- hsa-miR-1912-3p
- hsa-miR-616-5p
- hsa-miR-603
- hsa-miR-93-5p
- hsa-miR-296-3p
- hsa-miR-371b-5p
- hsa-miR-6858-3p
- hsa-miR-648
- hsa-let-7e-5p
- hsa-miR-329-3p
- hsa-miR-6720-5p
- hsa-miR-519d-3p
- hsa-miR-106b-5p
- hsa-miR-3911
- hsa-miR-764
- hsa-miR-6816-3p
- hsa-miR-640
- hsa-miR-4757-3p
- hsa-miR-670-3p
- hsa-miR-4800-5p
- hsa-miR-20a-5p
- hsa-miR-4474-5p
- hsa-miR-3188
- hsa-miR-24-1-5p
- hsa-miR-216b-3p
- hsa-miR-1301-3p
- hsa-miR-19b-3p
- hsa-miR-4701-5p
- hsa-miR-4452
- hsa-miR-8485
- hsa-miR-3934-5p
- hsa-miR-6516-3p
- hsa-miR-130b-3p
- hsa-miR-4695-3p
- hsa-miR-3161
- hsa-miR-17-5p
- hsa-miR-4796-5p
- hsa-miR-3138
- hsa-miR-588
- hsa-miR-23b-3p
- hsa-miR-5195-5p
- hsa-miR-372-5p
- hsa-miR-500b-3p
- hsa-miR-8064
- hsa-miR-362-3p
- hsa-miR-31-5p
- hsa-miR-6890-3p
- hsa-miR-6790-3p
- hsa-miR-20b-5p
- hsa-miR-3194-5p
- hsa-miR-580-3p
- hsa-miR-124-3p
- hsa-miR-148b-3p
- hsa-miR-150-5p
- hsa-miR-6787-3p
- hsa-miR-4496
- hsa-miR-183-3p
- hsa-miR-371a-5p
- hsa-miR-193b-3p
- hsa-miR-4302
- hsa-miR-92a-3p
- hsa-miR-1238-3p
- hsa-miR-4760-3p
- hsa-miR-6512-3p
- hsa-miR-4446-3p
- hsa-miR-6778-3p
- hsa-miR-378a-5p
- hsa-miR-8080
- hsa-miR-3187-3p
- hsa-miR-328-3p
- hsa-miR-125a-3p
- hsa-miR-587
- hsa-miR-651-3p
- hsa-miR-4251
- hsa-miR-548s

microRNA set: peptidyl-histidine dioxygenase activity (GO:0036139)
